Disease: oocyte/zygote/embryo maturation arrest 19
Species: Homo sapiens
Database: Rat Genome Database disease ontology annotations
Description: An oocyte/zygote/embryo maturation arrest that is characterized by female infertility due to oocyte maturation arrest and early embryonic arrest. Oocyte arrest at the germinal vesicle stage has been observed and that has material basis in homozygous or compound heterozygous mutation in the NLRP5 gene on chromosome 19q13.43.
Identifier: DOID:0061321
Synonyms: NLRP5-related condition; OZEMA19
Parent terms: is a autosomal recessive disease; is a oocyte/zygote/embryo maturation arrest; is a Female Infertility
Evidence codes: IAGP association of genotype and phenotype

Genes annotated directly (1):
- NLRP5 (NLR family pyrin domain containing 5): IAGP from ClinVar; IAGP from OMIM; IAGP from ClinVar PMID:25741868; 1 more
